Organism: Homo sapiens
Source: Harmonizome dataset Pathway Commons Protein-Protein Interactions
Set type: interacting protein
Association: protein-protein associations from low-throughput or high-throughput protein-protein interaction data
Measurement: association by data aggregation

Genes (13):
SMC3 AURKB UBC LCN1P1 RAD21 LTF WWOX STAG2 LMBR1L SMC1A PDS5B LYZ KHK

Set: LCN1
lipocalin 1. This gene encodes a member of the lipocalin family of small secretory proteins. Lipocalins are extracellular transport proteins that bind to a variety of hydrophobic ligands. The encoded protein is the primary lipid binding protein in tears and is overproduced in response to multiple stimuli including infection and stress. The encoded protein may be a marker for chromosome aneuploidy as well as an autoantigen in Sjogren's syndrome. Alternatively spliced transcript variants encoding multiple isoforms have been observed for this gene, and two pseudogenes of this gene are also located on the long arm of chromosome 9. [provided by RefSeq, Nov 2011] (NCBI Entrez Gene Database, 3933)
Link: http://www.ncbi.nlm.nih.gov/gene/3933
